Compound: ONONETIN
Species: Homo sapiens
Database: Probes & Drugs

Targets (11):
- ALDH1A1 (aldehyde dehydrogenase 1 family member A1): biochemical pActivity 4.7
- ATM (ATM serine/threonine kinase): biochemical pActivity 4.35
- CYP3A4 (cytochrome P450 family 3 subfamily A member 4): biochemical pActivity 4.9
- FFP: biochemical pActivity 4.35
- HPGD (15-hydroxyprostaglandin dehydrogenase): biochemical pActivity 4.6
- KMT2A (lysine methyltransferase 2A): biochemical pActivity 5.0
- MEN1 (menin 1): biochemical pActivity 5.0
- NPC1 (NPC intracellular cholesterol transporter 1): biochemical pActivity 5.45
- PPO2: biochemical pActivity 4.1
- RAB9A (RAB9A, member RAS oncogene family): biochemical pActivity 5.4
- RORC (RAR related orphan receptor C): biochemical pActivity 4.45
